DGIdb Drug Targets 2026
Organism: Homo sapiens
Source: Harmonizome
Sets of proteins targeted by drugs by data aggregation

ADRB2 (LEVALBUTEROL)
BDKRB2 (LABRADIMIL)
BACE2, BACE1 (UMIBECESTAT)
CBX1, ATAD5 (FIDUXOSIN)
EHMT2, AR (PYRAZOPHOS)
SHBG, HSPA5, PGR, ESR1, NFE2L2, AR (NORGESTREL; A 17-hydroxy steroid that has formula C21H28O2. (Chemical Entities of Biological Interest Ontology, CHEBI_7630))
AR (INGLIFORIB)
AR (TOFISOPAM)
MME, ACE (CANDOXATRIL; The 2,3-dihydro-1H-inden-5-yl ester of the active enantiomer of candoxatrilat. Candoxatril is an orally active prodrug of candoxatrilat, a potent neutral endopeptidase (NEP, neprilysin) inhibitor used in the treatment of chronic heart failure. (Chemical Entities of Biological Interest Ontology, CHEBI_3353))
TARDBP, AR (GIPARMEN)
KAT5, KAT2B, EP300, ALOX5, AURKA, KAT2A (ANACARDIC ACID; A hydroxybenzoic acid that has formula C22H36O3. (Chemical Entities of Biological Interest Ontology, CHEBI_2696))
ADORA2B (AS74)
AR (OXAPIUM IODIDE)
ADORA2B, ADORA1 (AS70)
PTGS2, PTGER2, BRCA1 (TIAPROFENIC ACID; An aromatic ketone that is thiophene substituted at C-2 by benzoyl and at C-4 by a 1-carboxyethyl group. (Chemical Entities of Biological Interest Ontology, CHEBI_32221))
BRD4 (REPIBRESIB)
AKT1, AKT2, AKT3, PIK3CA, PIK3CG (PERIFOSINE; A phospholipid consisting of 1,1-dimethylpiperidinium-4-yl hydrogen phosphate in which the hydrogen is replaced by a stearyl (octadecyl) group. (Chemical Entities of Biological Interest Ontology, CHEBI_67272))
BRAF (CLATURAFENIB)
ESR2, ESR1, AR (ESTRIOL)
C3AR1 (AC-RHYPLWR)
ANO1 (DCDPC)
AR (NAPROPAMIDE)
ADORA1, ADORA3 (CHROMOCARB)
ACE (IMIDAPRILAT)
HPGD, ALDH1A1, MAPT, VDR, EHMT2 (CARNOSIC ACID)
AR (SORBIC ACID; A hexadienoic acid with double bonds at C-2 and C-4; it has four geometrical isomers, of which the trans,trans-form is naturally occurring. (Chemical Entities of Biological Interest Ontology, CHEBI_35962))
STS, APOA1, G6PD, PGR (PROGESTIN; A synthetic progestogen. (Chemical Entities of Biological Interest Ontology, CHEBI_59826))
EHMT2, AR (INDOCATE)
AKR1B10, GPBAR1, PTPN1, GSK3B, POLB (OLEANOLIC ACID; A pentacyclic triterpenoid that is olean-12-en-28-oic acid substituted by a beta-hydroxy group at position 3. (Chemical Entities of Biological Interest Ontology, CHEBI_37659))
ATP2A1, CYP2B6 (ARTENIMOL)
